GO term: arachidonate metabolic process
Species: Macaca mulatta
Database: Gene Ontology annotations
Description: The chemical reactions and pathways involving arachidonic acid, a straight chain fatty acid with 20 carbon atoms and four double bonds per molecule. Arachidonic acid is the all-Z-(5,8,11,14)-isomer.
Identifier: GO:0019369
Synonyms: arachidonic acid metabolic process; arachidonic acid metabolism
Parent terms: is a long-chain fatty acid metabolic process; is a icosanoid metabolic process; is a unsaturated fatty acid metabolic process; is a olefinic compound metabolic process
Child terms with annotated genes: cyclooxygenase pathway (9); epoxygenase P450 pathway (18); omega-hydroxylase P450 pathway (1)
Aspect: biological process
Evidence codes: IBA biological aspect of ancestor; IEA electronic annotation; ISS sequence or structural similarity

Genes annotated directly (1):
- CYP4F11 (cytochrome P450 family 4 subfamily F member 11): involved in, ISS

Genes annotated directly: involved in, IEA (6):
- PLA2G4A (phospholipase A2 group IVA)
- GPX4 (glutathione peroxidase 4)
- LOC713683 (polyunsaturated fatty acid (12S)/(13S)-lipoxygenase, epidermal-type-like)
- CYP1B1 (cytochrome P450 family 1 subfamily B member 1)
- MGLL (monoglyceride lipase)
- GPX1 (glutathione peroxidase 1)

Genes annotated directly: involved in, IBA; IEA (8):
- ALOX12B (arachidonate 12-lipoxygenase, 12R type)
- DAGLB (diacylglycerol lipase beta)
- ALOXE3 (arachidonate lipoxygenase 3)
- ALOX12 (arachidonate 12-lipoxygenase, 12S type)
- ALOX15 (arachidonate 15-lipoxygenase)
- DAGLA (diacylglycerol lipase alpha)
- PNPLA8 (patatin like phospholipase domain containing 8)
- EPHX1 (epoxide hydrolase 1)

Genes annotated directly: involved in, IBA (7):
- LOC719317 (cytochrome P450 4F2)
- LOC678691 (cytochrome P450 family 2 subfamily D member 6)
- CYP2D6 (cytochrome P450 family 2 subfamily D member 6)
- CYP4A45 (cytochrome P450 family 4 subfamily A member 45)
- ALOX5 (arachidonate 5-lipoxygenase)
- CYP4F8 (cytochrome P450 family 4 subfamily F member 8)
- CYP4A11 (cytochrome P450 family 4 subfamily A member 11)

Further genes annotated to more specific terms (27):
A0A5F7ZH34, A0A5F7ZNA4, CTHRC1, CYP2A23, CYP2A24, CYP2A29, CYP2B6, CYP2C18, CYP2C19, CYP2C76, CYP2C8, CYP2E1, CYP2G2, CYP2J2, CYP2S1, CYP2U1, F6Z1B3, LOC114675607, LOC678688, PRXL2B, PTGDS, PTGES, PTGES2, PTGES3, PTGIS,
PTGS1, PTGS2
